Gene set: IGLL1
Species: Homo sapiens
Database: Harmonizome dataset Pathway Commons Protein-Protein Interactions
Description: immunoglobulin lambda-like polypeptide 1. The preB cell receptor is found on the surface of proB and preB cells, where it is involved in transduction of signals for cellular proliferation, differentiation from the proB cell to the preB cell stage, allelic exclusion at the Ig heavy chain gene locus, and promotion of Ig light chain gene rearrangements. The preB cell receptor is composed of a membrane-bound Ig mu heavy chain in association with a heterodimeric surrogate light chain. This gene encodes one of the surrogate light chain subunits and is a member of the immunoglobulin gene superfamily. This gene does not undergo rearrangement. Mutations in this gene can result in B cell deficiency and agammaglobulinemia, an autosomal recessive disease in which few or no gamma globulins or antibodies are made. Two transcript variants encoding different isoforms have been found for this gene. [provided by RefSeq, Jul 2008] (NCBI Entrez Gene Database, 3543)
Link: http://www.ncbi.nlm.nih.gov/gene/3543
Set type: interacting protein
Association: protein-protein associations from low-throughput or high-throughput protein-protein interaction data
Measurement: association by data aggregation

Genes (77):
- ADAM10 (ADAM metallopeptidase domain 10)
- ADRA1B (adrenoceptor alpha 1B)
- ALB (albumin)
- ANXA6 (annexin A6)
- AOAH (acyloxyacyl hydrolase)
- APOA1 (apolipoprotein A1)
- APOC1 (apolipoprotein C1)
- ARMC2 (armadillo repeat containing 2)
- CD19 (CD19 molecule)
- CD63 (CD63 molecule)
- CD81 (CD81 molecule)
- CD9 (CD9 molecule)
- CDH12 (cadherin 12)
- CLU (clusterin)
- CMSS1 (cms1 ribosomal small subunit homolog)
- CP (ceruloplasmin)
- CTR9 (CTR9 component of Paf1/RNA polymerase II complex)
- DAAM1 (dishevelled associated activator of morphogenesis 1)
- ELN (elastin)
- FASN (fatty acid synthase)
- FGA (fibrinogen alpha chain)
- FGFR1 (fibroblast growth factor receptor 1)
- FN1 (fibronectin 1)
- GALK1 (galactokinase 1)
- GUCD1 (guanylyl cyclase domain containing 1)
- HBA2 (hemoglobin subunit alpha 2)
- HLA-A (major histocompatibility complex, class I, A)
- HLA-DRB1 (major histocompatibility complex, class II, DR beta 1)
- ICAM4 (intercellular adhesion molecule 4 (Landsteiner-Wiener blood group))
- IGHG1 (immunoglobulin heavy constant gamma 1 (G1m marker))
- IGHM (immunoglobulin heavy constant mu)
- IGKC (immunoglobulin kappa constant)
- IGLC1 (immunoglobulin lambda constant 1)
- IGSF8 (immunoglobulin superfamily member 8)
- ITGA6 (integrin subunit alpha 6)
- ITGB1 (integrin subunit beta 1)
- KLK3 (kallikrein related peptidase 3)
- KRT1 (keratin 1)
- KRT10 (keratin 10)
- KRT14 (keratin 14)
- KRT16 (keratin 16)
- KRT5 (keratin 5)
- KRT6A (keratin 6A)
- KRT7 (keratin 7)
- KRT9 (keratin 9)
- LTBP4 (latent transforming growth factor beta binding protein 4)
- MCAM (melanoma cell adhesion molecule)
- MME (membrane metalloendopeptidase)
- MYOC (myocilin)
- NOP9 (NOP9 nucleolar protein)
- NUP214 (nucleoporin 214)
- OR8D2 (olfactory receptor family 8 subfamily D member 2)
- PAPPA (pappalysin 1)
- PDIA6 (protein disulfide isomerase family A member 6)
- PDPK1 (3-phosphoinositide dependent protein kinase 1)
- PNMA2 (PNMA family member 2)
- PTGFRN (prostaglandin F2 receptor inhibitor)
- QTRT2 (queuine tRNA-ribosyltransferase accessory subunit 2)
- RFX7 (regulatory factor X7)
- RTKN2 (rhotekin 2)
- SAA4 (serum amyloid A4, constitutive)
- SCAF1 (SR-related CTD associated factor 1)
- SERPIND1 (serpin family D member 1)
- SETDB2 (SET domain bifurcated histone lysine methyltransferase 2)
- SLC3A2 (solute carrier family 3 member 2)
- SLC44A1 (solute carrier family 44 member 1)
- SLC48A1 (solute carrier family 48 member 1)
- SLC6A9 (solute carrier family 6 member 9)
- SLX9 (SLX9 ribosome biogenesis factor)
- TFRC (transferrin receptor)
- TGM4 (transglutaminase 4)
- TNS3 (tensin 3)
- TSPAN14 (tetraspanin 14)
- TSPAN9 (tetraspanin 9)
- TTN (titin)
- TTR (transthyretin)
- VPREB1 (V-set pre-B cell surrogate light chain 1)
